# positive regulation of leukocyte adhesion to vascular endothelial cell

Organism: Canis lupus familiaris
Source: Gene Ontology annotations
Aspect: biological process
Evidence codes: IEA electronic annotation

Any process that activates or increases the frequency, rate or extent of leukocyte adhesion to vascular endothelial cell.

Genes annotated directly: involved in, IEA (5):
RELA, NFAT5, FUT7, IRAK1, TNF

Further genes annotated to more specific terms (7):
- GCNT1 (glucosaminyl (N-acetyl) transferase 1)
- ALOX5 (arachidonate 5-lipoxygenase)
- SELE (selectin E)
- FUT4 (fucosyltransferase 4)
- ST3GAL4 (ST3 beta-galactoside alpha-2,3-sialyltransferase 4)
- CHST2 (carbohydrate sulfotransferase 2)
- EPHA4 (EPH receptor A4)

Identifier: GO:1904996
Synonyms: up regulation of leukocyte adhesion to vascular endothelial cell; up-regulation of leukocyte adhesion to vascular endothelial cell; upregulation of leukocyte adhesion to vascular endothelial cell
Parent terms: is a positive regulation of leukocyte cell-cell adhesion; is a regulation of leukocyte adhesion to vascular endothelial cell
Regulates: positively regulates leukocyte adhesion to vascular endothelial cell
Child terms with annotated genes: positive regulation of leukocyte tethering or rolling (5); positive regulation of leukocyte adhesion to arterial endothelial cell (3)
